Organism: Homo sapiens
Source: Enrichr library PhenGenI Association 2021
Set type: genes mapped to variants associated with a trait
Resource: https://www.ncbi.nlm.nih.gov/gap/phegeni

Genes (30):
- ACAD10 (acyl-CoA dehydrogenase family member 10)
- ADH1B (alcohol dehydrogenase 1B (class I), beta polypeptide)
- ADH4 (alcohol dehydrogenase 4 (class II), pi polypeptide)
- ALDH2 (aldehyde dehydrogenase 2 family member)
- ANP32A (acidic nuclear phosphoprotein 32 family member A)
- ATP6V1G1P7 (ATPase H+ transporting V1 subunit G1 pseudogene 7)
- CHEK2 (checkpoint kinase 2)
- CORO2B (coronin 2B)
- CSNK1A1 (casein kinase 1 alpha 1)
- EI24P1 (EI24 pseudogene 1)
- HAP1 (huntingtin associated protein 1)
- HEATR3 (HEAT repeat containing 3)
- HECTD4 (HECT domain E3 ubiquitin protein ligase 4)
- IGFBP2 (insulin like growth factor binding protein 2)
- JUP (junction plakoglobin)
- LOC100507053 (uncharacterized LOC100507053)
- LRFN2 (leucine rich repeat and fibronectin type III domain containing 2)
- PDE4D (phosphodiesterase 4D)
- PLCE1 (phospholipase C epsilon 1)
- PSMB3P2 (proteasome subunit beta 3 pseudogene 2)
- PTPN2 (protein tyrosine phosphatase non-receptor type 2)
- RPL7P45 (ribosomal protein L7 pseudogene 45)
- RUNX1 (RUNX family transcription factor 1)
- SEMA5B (semaphorin 5B)
- SLC39A6 (solute carrier family 39 member 6)
- SMG6 (SMG6 nonsense mediated mRNA decay factor)
- ST6GAL1 (ST6 beta-galactoside alpha-2,6-sialyltransferase 1)
- UBE2V1P2 (UBE2V1 pseudogene 2)
- UNC5CL (unc-5 family C-terminal like)
- XBP1 (X-box binding protein 1)

Gene list: Esophageal Neoplasms
